# Paraneoplastic cerebellar degeneration

Organism: Homo sapiens
Source: Enrichr library Rare Diseases AutoRIF Gene Lists
Set type: genes associated with a disease
Resource: https://amp.pharm.mssm.edu/geneshot/

Genes (99):
- ACD (ACD shelterin complex subunit and telomerase recruitment factor)
- AIRE (autoimmune regulator)
- ANG (angiogenin)
- APC (APC regulator of Wnt signaling pathway)
- BCL2 (BCL2 apoptosis regulator)
- BCR (BCR activator of RhoGEF and GTPase)
- BMPER (BMP binding endothelial regulator)
- C3 (complement C3)
- C6 (complement C6)
- CA2 (carbonic anhydrase 2)
- CA3 (carbonic anhydrase 3)
- CA4 (carbonic anhydrase 4)
- CA8 (carbonic anhydrase 8 (inactive))
- CACNA1A (calcium voltage-gated channel subunit alpha1 A)
- CAPN2 (calpain 2)
- CAV2 (caveolin 2)
- CBS (cystathionine beta-synthase)
- CCL2 (C-C motif chemokine ligand 2)
- CD28 (CD28 molecule)
- CD4 (CD4 molecule)
- CD46 (CD46 molecule)
- CD55 (CD55 molecule (Cromer blood group))
- CD59 (CD59 molecule (CD59 blood group))
- CDR1 (cerebellar degeneration related 1)
- CDR2 (cerebellar degeneration related protein 2)
- CDR2L (cerebellar degeneration related protein 2 like)
- CEACAM5 (CEA cell adhesion molecule 5)
- CEL (carboxyl ester lipase)
- CHAD (chondroadherin)
- CHIA (chitinase acidic)
- CKB (creatine kinase B)
- CNTNAP2 (contactin associated protein 2)
- COIL (coilin)
- CST3 (cystatin C)
- CTSB (cathepsin B)
- CTSD (cathepsin D)
- CXCL1 (C-X-C motif chemokine ligand 1)
- DAP (death associated protein)
- DCC (DCC netrin 1 receptor)
- DNER (delta/notch like EGF repeat containing)
- DPYSL5 (dihydropyrimidinase like 5)
- ECD (ecdysoneless cell cycle regulator)
- EGLN2 (egl-9 family hypoxia inducible factor 2)
- ELAVL4 (ELAV like RNA binding protein 4)
- ERBB2 (erb-b2 receptor tyrosine kinase 2)
- FABP7 (fatty acid binding protein 7)
- GAN (gigaxonin)
- GFAP (glial fibrillary acidic protein)
- GSS (glutathione synthetase)
- HIF1A (hypoxia inducible factor 1 subunit alpha)
- HLA-A (major histocompatibility complex, class I, A)
- HLA-B (major histocompatibility complex, class I, B)
- HLA-DRB1 (major histocompatibility complex, class II, DR beta 1)
- HP (haptoglobin)
- HRH4 (histamine receptor H4)
- IKBKB (inhibitor of nuclear factor kappa B kinase subunit beta)
- IL13 (interleukin 13)
- IL2 (interleukin 2)
- ITPR1 (inositol 1,4,5-trisphosphate receptor type 1)
- KIT (KIT proto-oncogene, receptor tyrosine kinase)
- LGI1 (leucine rich glioma inactivated 1)
- MAG (myelin associated glycoprotein)
- MAL (mal, T cell differentiation protein (MAL blood group))
- MARCO (macrophage receptor with collagenous structure)
- MAZ (MYC associated zinc finger protein)
- MBP (myelin basic protein)
- MCC (MCC regulator of Wnt signaling pathway)
- MKI67 (marker of proliferation Ki-67)
- MOG (myelin oligodendrocyte glycoprotein)
- MPG (N-methylpurine DNA glycosylase)
- MUSK (muscle associated receptor tyrosine kinase)
- MYB (MYB proto-oncogene, transcription factor)
- MYC (MYC proto-oncogene, bHLH transcription factor)
- NAPB (NSF attachment protein beta)
- NMI (N-myc and STAT interactor)
- NMS (neuromedin S)
- NODAL (nodal growth differentiation factor)
- NPS (neuropeptide S)
- OAT (ornithine aminotransferase)
- PALM (paralemmin)
- PDC (phosducin)
- PGP (phosphoglycolate phosphatase)
- PLEKHG4 (pleckstrin homology and RhoGEF domain containing G4)
- PNMA1 (PNMA family member 1)
- PPP2R2B (protein phosphatase 2 regulatory subunit Bbeta)
- PRCC (proline rich mitotic checkpoint control factor)
- PRKCG (protein kinase C gamma)
- PRKN (parkin RBR E3 ubiquitin protein ligase)
- RHO (rhodopsin)
- SCD (stearoyl-CoA desaturase)
- SDC1 (syndecan 1)
- SOX1 (SRY-box transcription factor 1)
- SOX2 (SRY-box transcription factor 2)
- SOX21 (SRY-box transcription factor 21)
- SOX3 (SRY-box transcription factor 3)
- TNF (tumor necrosis factor)
- ZIC1 (Zic family zinc finger 1)
- ZIC2 (Zic family zinc finger 2)
- ZIC4 (Zic family zinc finger 4)
